# TP73 (tumor protein p73)

Organism: Homo sapiens
Source: TFLink, small-scale evidence

Targets (20):
- AQP3 (aquaporin 3 (Gill blood group)): inferred by curator [TRRUST]; PMID 29087512, 11231003
- BAX (BCL2 associated X, apoptosis regulator): chromatin immunoprecipitation array, chromatin immunoprecipitation assay, inferred by curator [GTRD, HTRI, TRRUST]; PMID 19067706, 21245298, 27924024, 29087512, 22900683
- BBC3 (BCL2 binding component 3): chromatin immunoprecipitation assay, inferred by curator [GTRD, KEGG_via_DoRothEA, TRRUST]; PMID 27924024, 29087512, 17700533, 27899662
- BIRC5 (baculoviral IAP repeat containing 5): inferred by curator [TRRUST]; PMID 19067706, 29087512
- CABLES1 (Cdk5 and Abl enzyme substrate 1): inferred by curator [TRED, TRRUST]; PMID 17202159, 29087512, 11706030
- CDK1 (cyclin dependent kinase 1): chromatin immunoprecipitation assay, inferred by curator [HTRI, TRRUST]; PMID 19067706, 19861536, 29087512, 22900683
- CDKN1A (cyclin dependent kinase inhibitor 1A): chromatin immunoprecipitation array, chromatin immunoprecipitation assay, inferred by curator [GTRD, HTRI, TRED, TRRUST]; PMID 12841870, 19067706, 16193303, 21245298, 17700533, 27924024 and 3 more
- E2F1 (E2F transcription factor 1): inferred by curator [TRRUST]; PMID 19249677, 17980704, 12766778, 19363520, 11115495, 11101847 and 1 more
- FDXR (ferredoxin reductase): chromatin immunoprecipitation assay, inferred by curator [GTRD, TRRUST]; PMID 27924024, 29087512, 12370809
- H2BC11 (H2B clustered histone 11): inferred by curator [IntAct_via_DoRothEA]; PMID 21725362, 24234451
- HIPK2 (homeodomain interacting protein kinase 2): inferred by curator [TRED]; PMID 17202159
- MDM2 (MDM2 proto-oncogene): chromatin immunoprecipitation assay, inferred by curator [GTRD, TRED, TRRUST]; PMID 10469568, 17202159, 29087512, 27924024
- MDM4 (MDM4 regulator of p53): chromatin immunoprecipitation assay, inferred by curator [GTRD, TRED]; PMID 27924024, 17202159
- NBL1 (NBL1, DAN family BMP antagonist): inferred by curator [TRED]; PMID 17202159
- PMAIP1 (phorbol-12-myristate-13-acetate-induced protein 1): chromatin immunoprecipitation assay, inferred by curator [GTRD, TRRUST]; PMID 27924024, 29087512, 17700533
- TERT (telomerase reverse transcriptase): inferred by curator [TFactS_via_DoRothea, TRRUST]; PMID 22761861, 16205639, 29087512, 16234237
- THBS1 (thrombospondin 1): inferred by curator [TRED]; PMID 17202159
- TP53 (tumor protein p53): inferred by curator [FANTOM4_via_DoRothEA]; PMID 12032848, 11238924, 18431400, 16990849, 16849542, 20211142
- VDR (vitamin D receptor): inferred by curator [TRRUST]; PMID 29087512, 17716971
- VEGFA (vascular endothelial growth factor A): inferred by curator [TRED]; PMID 17202159
